GO term: neuromuscular junction development
Species: Caenorhabditis elegans
Database: Gene Ontology annotations
Description: A process that is carried out at the cellular level which results in the assembly, arrangement of constituent parts, or disassembly of a neuromuscular junction.
Identifier: GO:0007528
Synonyms: neuromuscular junction organization
Parent terms: is a synapse organization
Child terms with annotated genes: establishment of synaptic specificity at neuromuscular junction (3)
Aspect: biological process
Evidence codes: IBA biological aspect of ancestor; IMP mutant phenotype; TAS traceable author statement

Genes annotated directly (2):
- hlb-1 (Liprin-beta homolog): involved in, IMP PMID:19290026; IBA
- stn-1 (Syntrophin-1): involved in, TAS PMID:14499607

Further genes annotated to more specific terms (3):
- dyb-1 (Dystrobrevin-1)
- lin-46 (MoeA N-terminal and linker domain-containing protein)
- moc-1 (MoaB/Mog domain-containing protein)
